Disease: respiratory allergy
Species: Xenopus tropicalis
Database: Alliance of Genome Resources disease annotations
Description: An allergic disease that is located in the respiratory tract.
Identifier: DOID:0060496
Synonyms: airway allergy; airway hyper responsiveness; respiratory hypersensitivities; respiratory hypersensitivity
Parent terms: is a respiratory system disease; is a Immediate Hypersensitivity
Child terms with annotated genes: berylliosis (21); allergic bronchopulmonary aspergillosis (5); asthma (391); allergic rhinitis (89); extrinsic allergic alveolitis (17); allergic asthma (35)
Further genes annotated only to more specific terms: 418
Evidence codes: IEA electronic annotation

Associated genes (9):
- nos3 (nitric oxide synthase 3): implicated via orthology, IEA based on NOS3 (Hsa)
- cysltr1 (cysteinyl leukotriene receptor 1): implicated via orthology, IEA based on CYSLTR1 (Hsa)
- mbl2 (mannose binding lectin 2): implicated via orthology, IEA based on MBL2 (Hsa)
- nos2 (nitric oxide synthase 2): implicated via orthology, IEA based on Nos2 (Rno)
- npsr1 (neuropeptide S receptor 1): implicated via orthology, IEA based on NPSR1 (Hsa)
- mhc2-dab (major histocompatibility complex, class II, DA beta): implicated via orthology, IEA based on HLA-DQB1 (Hsa)
- f2rl1 (F2R like trypsin receptor 1): implicated via orthology, IEA based on F2RL1 (Hsa)
- irak4 (interleukin 1 receptor associated kinase 4): implicated via orthology, IEA based on IRAK4 (Hsa)
- dennd1b (DENN/MADD domain containing 1B): implicated via orthology, IEA based on DENND1B (Hsa)
